Organism: Homo sapiens
Source: TFLink, small- and large-scale evidence (part 1 of 3)

Targets (10216):
A2ML1, A3GALT2, A4GALT, AAAS, AACS, AAGAB, AAMDC, AAMP, AANAT, AAR2, AARS1, AARS2, AARSD1, AASDH, AASS, ABAT, ABCA1, ABCA2, ABCA3, ABCA5, ABCA6, ABCA7, ABCB10, ABCB6, ABCB8,
ABCB9, ABCC1, ABCC10, ABCC12, ABCC2, ABCC4, ABCC5, ABCC8, ABCD1, ABCD2, ABCD3, ABCD4, ABCF1, ABCF2, ABCF3, ABCG5, ABHD10, ABHD11, ABHD12, ABHD13, ABHD14A, ABHD14A-ACY1, ABHD14B, ABHD16A, ABHD17A,
ABHD17B, ABHD17C, ABHD18, ABHD2, ABHD3, ABHD4, ABHD5, ABI1, ABI2, ABI3BP, ABITRAM, ABL1, ABLIM1, ABLIM2, ABLIM3, ABR, ABRAXAS1, ABRAXAS2, ABT1, ABTB1, ABTB2, ABTB3, ACAA2, ACACA, ACACB,
ACAD10, ACAD11, ACAD9, ACADL, ACADSB, ACADVL, ACAP1, ACAT1, ACAT2, ACBD3, ACBD4, ACBD5, ACBD6, ACCS, ACD, ACE2, ACER3, ACHE, ACIN1, ACKR2, ACLY, ACO2, ACOD1, ACOT1, ACOT11,
ACOT13, ACOT2, ACOT8, ACOT9, ACOX1, ACOX2, ACOX3, ACP2, ACP3, ACP4, ACP6, ACP7, ACSBG2, ACSF3, ACSL3, ACSL5, ACSL6, ACSM3, ACSM4, ACSM5, ACSM6, ACSS2, ACTB, ACTG1, ACTL6A,
ACTL6B, ACTL8, ACTMAP, ACTN1, ACTN3, ACTN4, ACTR10, ACTR1A, ACTR1B, ACTR2, ACTR3, ACTR3B, ACTR5, ACTRT3, ACVR1, ACVR2A, ACVRL1, ACY1, ACYP2, ADA, ADA2, ADAM10, ADAM11, ADAM12, ADAM15,
ADAM17, ADAM19, ADAM2, ADAM22, ADAM32, ADAM33, ADAM8, ADAM9, ADAMTS10, ADAMTS14, ADAMTS3, ADAMTS4, ADAMTS6, ADAMTSL1, ADAMTSL4, ADAMTSL5, ADAP1, ADAP2, ADAR, ADARB1, ADARB2, ADAT1, ADAT2, ADAT3, ADCK1,
ADCK5, ADCY3, ADCY6, ADCY7, ADCY9, ADD1, ADD3, ADGRA2, ADGRB3, ADGRE1, ADGRE2, ADGRE5, ADGRF3, ADGRG3, ADGRG6, ADGRL1, ADGRL2, ADGRL3, ADGRV1, ADH5, ADHFE1, ADI1, ADIRF, ADK, ADM,
ADNP, ADORA2A, ADPRM, ADPRS, ADRA1A, ADRA1D, ADRB3, ADRM1, ADSL, ADSS2, ADTRP, AEN, AFAP1, AFF4, AFG1L, AFG2A, AFG2B, AFG3L2, AFM, AFMID, AFP, AFTPH, AGA, AGBL1, AGBL2,
AGBL3, AGER, AGFG1, AGFG2, AGK, AGL, AGMAT, AGO1, AGO2, AGO3, AGPAT1, AGPAT3, AGPAT4, AGPAT5, AGT, AGXT, AHCTF1, AHCY, AHCYL1, AHCYL2, AHI1, AHSA1, AHSA2P, AHSG, AHSP,
AIDA, AIF1, AIF1L, AIFM1, AIFM2, AIG1, AIMP1, AIMP2, AIP, AIPL1, AIRIM, AJUBA, AK2, AK9, AKAP1, AKAP10, AKAP11, AKAP12, AKAP13, AKAP14, AKAP17A, AKAP6, AKAP7, AKAP8, AKAP8L,
AKAP9, AKIRIN1, AKIRIN2, AKNA, AKNAD1, AKR1A1, AKR1C3, AKR1D1, AKT1S1, AKT2, AKT3, AKTIP, ALAD, ALAS1, ALDH16A1, ALDH18A1, ALDH1A2, ALDH1L1, ALDH2, ALDH3A2, ALDH3B1, ALDH5A1, ALDH6A1, ALDH7A1, ALDOA,
ALG1, ALG10, ALG10B, ALG11, ALG12, ALG13, ALG14, ALG1L1P, ALG2, ALG3, ALG5, ALG6, ALG8, ALG9, ALKBH1, ALKBH2, ALKBH3, ALKBH4, ALKBH7, ALKBH8, ALMS1, ALOX12, ALOX5AP, ALOXE3, ALPK1,
ALPL, ALS2, ALX4, ALYREF, AMACR, AMBRA1, AMD1, AMDHD1, AMFR, AMMECR1L, AMN1, AMOT, AMPD1, AMPD2, AMPD3, AMT, AMY2B, AMZ1, AMZ2, ANAPC11, ANAPC15, ANAPC16, ANAPC2, ANAPC5, ANAPC7,
ANG, ANGEL1, ANGEL2, ANGPT2, ANGPTL1, ANGPTL4, ANGPTL8, ANK2, ANK3, ANKAR, ANKFY1, ANKHD1, ANKHD1-EIF4EBP3, ANKIB1, ANKLE1, ANKLE2, ANKMY1, ANKMY2, ANKRA2, ANKRD1, ANKRD11, ANKRD12, ANKRD13A, ANKRD13C, ANKRD13C-DT,
ANKRD13D, ANKRD17, ANKRD2, ANKRD20A8P, ANKRD22, ANKRD23, ANKRD24, ANKRD26, ANKRD28, ANKRD30B, ANKRD31, ANKRD33B, ANKRD35, ANKRD37, ANKRD39, ANKRD40, ANKRD40CL, ANKRD44, ANKRD45, ANKRD46, ANKRD49, ANKRD52, ANKRD54, ANKRD55, ANKRD62,
ANKRD65, ANKRD66, ANKS1A, ANKS3, ANKUB1, ANKZF1, ANLN, ANO10, ANO5, ANO6, ANO8, ANP32A, ANP32B, ANP32E, ANPEP, ANTKMT, ANTXR2, ANXA1, ANXA10, ANXA11, ANXA2, ANXA2R, ANXA4, ANXA5, ANXA9,
AOC2, AOPEP, AP1B1, AP1G1, AP1G2, AP1M1, AP1M2, AP1S2, AP2A1, AP2A2, AP2B1, AP2M1, AP2S1, AP3B1, AP3B2, AP3D1, AP3M2, AP3S1, AP3S2, AP4B1, AP4E1, AP4M1, AP5M1, AP5S1, AP5Z1,
APAF1, APBA1, APBA3, APBB1IP, APBB2, APBB3, APC, APC2, APEH, APEX1, API5, APIP, APLF, APLNR, APLP2, APMAP, APOA2, APOA5, APOB, APOBEC3B, APOBEC3D, APOBEC3F, APOBEC3G, APOC2, APOC3,
APOC4, APOE, APOF, APOL5, APOL6, APOLD1, APOM, APOO, APP, APPBP2, APPL1, APPL2, APRT, APTX, AQP6, AQP7, AQP8, AQP9, AQR, ARAF, ARAP1, ARAP3, ARCN1, AREL1, ARF1,
ARF3, ARF6, ARFGAP1, ARFGAP2, ARFGAP3, ARFGEF2, ARFIP1, ARFRP1, ARG2, ARGLU1, ARHGAP1, ARHGAP11B, ARHGAP12, ARHGAP17, ARHGAP18, ARHGAP19, ARHGAP21, ARHGAP22, ARHGAP24, ARHGAP27, ARHGAP28, ARHGAP29, ARHGAP30, ARHGAP32, ARHGAP33,
ARHGAP39, ARHGAP4, ARHGAP40, ARHGAP42, ARHGAP45, ARHGAP5, ARHGDIA, ARHGDIB, ARHGEF1, ARHGEF10, ARHGEF10L, ARHGEF11, ARHGEF12, ARHGEF15, ARHGEF17, ARHGEF18, ARHGEF2, ARHGEF28, ARHGEF37, ARHGEF38, ARHGEF39, ARHGEF40, ARHGEF6, ARHGEF9, ARID1A,
ARID1B, ARID2, ARID3A, ARID3B, ARID4A, ARID4B, ARID5A, ARID5B, ARIH1, ARIH2, ARIH2OS, ARK2C, ARK2N, ARL1, ARL10, ARL11, ARL14EP, ARL15, ARL2, ARL2-SNX15, ARL2BP, ARL3, ARL4A, ARL4D, ARL5A,
ARL5B, ARL5C, ARL6, ARL6IP1, ARL6IP6, ARL8B, ARMC1, ARMC10, ARMC3, ARMC5, ARMC6, ARMC7, ARMC9, ARMCX1, ARMCX3, ARMH3, ARMH4, ARNT, ARPC1A, ARPC1B, ARPC2, ARPC3, ARPC4-TTLL3, ARPC5, ARPC5L,
ARPP19, ARRB1, ARRB2, ARRDC2, ARRDC3, ARRDC4, ARRDC5, ARSA, ARSB, ARSF, ART4, ARV1, ARVCF, ASAH1, ASAP1, ASAP2, ASB1, ASB13, ASB14, ASB15, ASB16, ASB4, ASB5, ASB6, ASCC1,
ASCC2, ASCC3, ASDURF, ASF1A, ASF1B, ASGR1, ASGR2, ASH1L, ASH2L, ASIC1, ASIC4, ASIP, ASL, ASMTL, ASNS, ASNSD1, ASPH, ASPHD1, ASPM, ASPN, ASPSCR1, ASRGL1, ASS1, ASTE1, ASXL1,
ASXL2, ATAD2, ATAD2B, ATAD3A, ATAD3B, ATAD3C, ATAD5, ATAT1, ATE1, ATF1, ATF3, ATF5, ATF6, ATF7-NPFF, ATF7IP, ATG10, ATG101, ATG12, ATG13, ATG14, ATG16L1, ATG16L2, ATG3, ATG4C, ATG4D,
ATG5, ATG7, ATG9B, ATIC, ATL1, ATL2, ATL3, ATM, ATMIN, ATOH1, ATOSA, ATOSB, ATOX1, ATP10D, ATP11B, ATP13A1, ATP13A2, ATP13A3, ATP13A4, ATP1A1, ATP1A4, ATP1B1, ATP1B2, ATP1B3, ATP23,
ATP2A1, ATP2A2, ATP2A3, ATP2B1, ATP2B4, ATP2C1, ATP5F1A, ATP5F1C, ATP5F1D, ATP5F1E, ATP5IF1, ATP5MC1, ATP5MC2, ATP5MC3, ATP5ME, ATP5MF, ATP5MF-PTCD1, ATP5MGL, ATP5MJ, ATP5MK, ATP5PB, ATP5PD, ATP5PO, ATP6AP1, ATP6AP1L,
ATP6V0A1, ATP6V0A2, ATP6V0C, ATP6V0D1, ATP6V0D2, ATP6V0E1, ATP6V0E2, ATP6V1A, ATP6V1D, ATP6V1E1, ATP6V1E2, ATP6V1F, ATP6V1G2-DDX39B, ATP6V1H, ATP7A, ATP8A1, ATP8B2, ATP8B3, ATP8B4, ATP9A, ATP9B, ATPAF1, ATPAF2, ATPSCKMT, ATR,
ATRN, ATRNL1, ATRX, ATXN1, ATXN1L, ATXN2, ATXN2L, ATXN3, ATXN7, ATXN7L1, ATXN7L3, ATXN7L3B, AUNIP, AUP1, AURKA, AURKAIP1, AURKB, AURKC, AUTS2, AVIL, AVL9, AVPI1, AVPR1A, AVPR2, AXIN1,
AXIN2, AZGP1, AZI2, AZIN1, AZIN2, AZU1, B2M, B3GALNT2, B3GALT4, B3GALT6, B3GAT3, B3GNT2, B3GNT3, B3GNT8, B4GALNT2, B4GALNT3, B4GALT2, B4GALT4, B4GALT5, B4GALT7, B4GAT1, B9D2, BABAM1, BABAM2, BACE1,
BACE2, BACH1, BACH2, BAD, BAG1, BAG3, BAG4, BAG6, BAHCC1, BAIAP2L1, BAIAP3, BAK1, BAMBI, BANF1, BANP, BAP1, BAP18, BARD1, BARHL1, BARHL2, BARX2, BASP1, BATF2, BATF3, BAX,
BAZ1A, BAZ1B, BAZ2A, BAZ2B, BBC3, BBIP1, BBLN, BBOF1, BBOX1, BBS1, BBS10, BBS12, BBS4, BBS7, BBS9, BBX, BCAM, BCAN, BCAP29, BCAR1, BCAR3, BCAS1, BCAS2, BCAS4, BCAT2,
BCCIP, BCDIN3D, BCKDHA, BCKDHB, BCKDK, BCL10, BCL11A, BCL11B, BCL2, BCL2L1, BCL2L11, BCL2L13, BCL2L14, BCL2L2, BCL3, BCL6, BCL6B, BCL7C, BCL9L, BCLAF1, BCO1, BCO2, BCORL1, BCR, BDP1,
BECN1, BEGAIN, BEND7, BEST1, BET1L, BEX3, BFAR, BFSP1, BHLHA9, BHLHE40, BHLHE41, BICD1, BICD2, BICDL1, BICRA, BICRAL, BIK, BIN3, BIRC2, BIRC3, BIRC5, BIRC6, BIVM, BIVM-ERCC5, BKGD,
BLCAP, BLM, BLMH, BLNK, BLOC1S1, BLOC1S4, BLOC1S5, BLOC1S5-TXNDC5, BLOC1S6, BLTP2, BLTP3A, BLTP3B, BLVRB, BMF, BMI1, BMP1, BMP2, BMP2K, BMP8B, BMPR1A, BMPR1B, BMPR2, BMS1, BNC2, BNIP1,
BNIP2, BNIP3L, BNIP5, BNIPL, BOD1, BOD1L1, BOK, BOLA1, BOLA3, BOP1, BORA, BORCS5, BORCS7, BORCS7-ASMT, BORCS8, BPHL, BPIFB2, BPNT1, BPTF, BRAF, BRAP, BRAT1, BRCA1, BRCA2, BRD10,
BRD2, BRD3, BRD3OS, BRD4, BRD8, BRD9, BRF1, BRF2, BRI3BP, BRIP1, BRK1, BRMS1, BRMS1L, BROX, BRPF1, BRPF3, BRSK1, BRWD1, BRWD3, BSCL2, BSDC1, BSG, BSND, BSPH1, BST2,
BTAF1, BTBD1, BTBD2, BTBD7, BTBD8, BTF3, BTF3L4, BTG1, BTG2, BTK, BTLA, BTN1A1, BTRC, BUB1, BUB1B, BUB3, BUD13, BUD31, BYSL, BZW1, BZW2, C10orf143, C10orf55, C10orf62, C11orf24,
C11orf65, C11orf68, C11orf86, C11orf91, C11orf98, C12orf43, C12orf56, C12orf71, C12orf76, C14orf119, C14orf93, C15orf40, C16orf46, C16orf86, C16orf95, C17orf100, C17orf58, C17orf67, C17orf75, C18orf32, C19orf12, C19orf25, C19orf33, C19orf38, C19orf44,
C19orf47, C19orf48P, C1GALT1C1, C1orf105, C1orf141, C1orf159, C1orf162, C1orf167, C1orf174, C1orf185, C1orf198, C1orf216, C1orf232, C1orf50, C1orf52, C1orf74, C1QB, C1QC, C1QL1, C1QL3, C1QL4, C1QTNF1, C1QTNF6, C1R, C1RL,
C2, C20orf173, C20orf202, C20orf203, C20orf96, C21orf58, C21orf91, C22orf23, C22orf46P, C2CD2L, C2CD5, C2orf15, C2orf42, C2orf68, C2orf76, C2orf92, C3, C3orf18, C3orf86P, C4orf36, C4orf46, C4orf51, C5AR1, C5AR2, C5orf15,
C5orf22, C5orf34, C5orf47, C5orf52, C5orf63, C6orf118, C6orf120, C6orf132, C6orf47, C6orf52, C6orf62, C6orf89, C7, C8A, C8B, C8G, C8orf33, C8orf44, C8orf76, C9, C9orf40, C9orf72, C9orf78, C9orf85, CA10,
CA11, CA14, CA5A, CA5B, CA8, CAB39, CAB39L, CABLES2, CABP1, CABP2, CABYR, CACFD1, CACHD1, CACNA1A, CACNA1D, CACNA1E, CACNA1F, CACNA2D4, CACNB1, CACNB2, CACTIN, CACUL1, CAD, CADM1, CADPS,
CADPS2, CAGE1, CALCB, CALCOCO1, CALCOCO2, CALD1, CALM1, CALM2, CALM3, CALML4, CALR, CALR3, CALU, CAMK2A, CAMK2D, CAMK2G, CAMKK2, CAMKMT, CAMLG, CAMP, CAMSAP1, CAMSAP3, CAMTA1, CAMTA2, CAND1,
CANT1, CANX, CAP1, CAPG, CAPN10, CAPN11, CAPN12, CAPN15, CAPN7, CAPN8, CAPNS1, CAPRIN1, CAPRIN2, CAPS, CAPS2, CAPZA2, CAPZB, CARD10, CARD11, CARD19, CARD8, CARF, CARHSP1, CARM1, CARMIL1,
CARMIL2, CARMIL3, CARNMT1, CARNS1, CARS1, CARS2, CASC3, CASD1, CASK, CASKIN1, CASKIN2, CASP10, CASP3, CASP6, CASP7, CASP8, CASP9, CASS4, CAST, CASTOR2, CASZ1, CAT, CATIP, CATSPER1, CATSPER2,
CATSPERB, CATSPERD, CATSPERE, CATSPERG, CATSPERZ, CAVIN1, CBFA2T2, CBFB, CBL, CBLC, CBLL1, CBLN2, CBLN3, CBR1, CBR4, CBX1, CBX2, CBX3, CBX4, CBX5, CBX8, CBY1, CBY3, CC2D1A, CC2D1B,
CC2D2A, CC2D2B, CCAR1, CCAR2, CCDC102B, CCDC106, CCDC107, CCDC110, CCDC112, CCDC116, CCDC117, CCDC12, CCDC121, CCDC124, CCDC125, CCDC126, CCDC127, CCDC13, CCDC134, CCDC137, CCDC138, CCDC14, CCDC142, CCDC144NL, CCDC146,
CCDC148, CCDC149, CCDC150, CCDC158, CCDC159, CCDC163, CCDC174, CCDC175, CCDC18, CCDC188, CCDC191, CCDC194, CCDC196, CCDC22, CCDC25, CCDC27, CCDC28A, CCDC28A-AS1, CCDC3, CCDC30, CCDC33, CCDC34, CCDC38, CCDC40, CCDC43,
CCDC47, CCDC51, CCDC57, CCDC6, CCDC61, CCDC63, CCDC66, CCDC68, CCDC69, CCDC7, CCDC71, CCDC73, CCDC74A, CCDC74B, CCDC77, CCDC80, CCDC81, CCDC82, CCDC83, CCDC85B, CCDC86, CCDC88A, CCDC88B, CCDC88C, CCDC9,
CCDC90B, CCDC91, CCDC97, CCDC9B, CCHCR1, CCL16, CCL20, CCL21, CCL25, CCL27, CCM2, CCN1, CCN2, CCNA2, CCNB1, CCNB1IP1, CCNB2, CCNB3, CCNC, CCND1, CCND2, CCND3, CCNDBP1, CCNE1, CCNE2,
CCNF, CCNG1, CCNG2, CCNH, CCNI, CCNJ, CCNJL, CCNK, CCNL1, CCNL2, CCNP, CCNT1, CCNT2, CCNY, CCNYL1, CCP110, CCPG1, CCR10, CCR4, CCRL2, CCS, CCSAP, CCSER2, CCT3, CCT4,
CCT5, CCT6A, CCT6B, CCT8, CD109, CD14, CD160, CD164, CD180, CD1A, CD200, CD200R1, CD22, CD27, CD274, CD2AP, CD2BP2, CD300LB, CD300LF, CD300LG, CD36, CD4, CD40, CD46, CD48,
CD52, CD53, CD55, CD58, CD59, CD63, CD68, CD70, CD72, CD79A, CD80, CD82, CD83, CD8A, CDA, CDADC1, CDC123, CDC14A, CDC14B, CDC16, CDC23, CDC25A, CDC25C, CDC26, CDC27,
CDC34, CDC37, CDC37L1, CDC40, CDC42, CDC42BPA, CDC42BPB, CDC42BPG, CDC42EP1, CDC42EP2, CDC42EP4, CDC42SE1, CDC42SE2, CDC45, CDC50A, CDC50B, CDC5L, CDC6, CDC73, CDCA2, CDCA3, CDCA5, CDCA7, CDCA7L, CDCA8,
CDH1, CDH12, CDH17, CDH18, CDH2, CDH22, CDH24, CDH5, CDH7, CDHR3, CDHR4, CDIN1, CDIP1, CDK1, CDK11A, CDK11B, CDK12, CDK13, CDK14, CDK15, CDK17, CDK19, CDK2AP1, CDK2AP2, CDK3,
CDK4, CDK5R2, CDK5RAP1, CDK5RAP2, CDK5RAP3, CDK6, CDK7, CDK8, CDKAL1, CDKL1, CDKL3, CDKL4, CDKN1B, CDKN2A, CDKN2AIP, CDKN2C, CDKN2D, CDKN3, CDNF, CDON, CDR2L, CDS2, CDT1, CEACAM1, CEACAM18,
CEACAM19, CEACAM21, CEBPA, CEBPB, CEBPD, CEBPE, CEBPG, CEBPZ, CEBPZOS, CECR2, CELA2A, CELA2B, CELA3A, CELF1, CELF4, CELF5, CELSR2, CELSR3, CEMIP2, CEMP1, CENATAC, CENPA, CENPB, CENPBD1P, CENPC,
CENPE, CENPF, CENPH, CENPI, CENPK, CENPL, CENPM, CENPN, CENPO, CENPP, CENPQ, CENPS, CENPS-CORT, CENPT, CENPU, CENPW, CEP104, CEP112, CEP120, CEP128, CEP131, CEP135, CEP162, CEP164, CEP170,
CEP19, CEP20, CEP250, CEP290, CEP295, CEP350, CEP43, CEP55, CEP57, CEP57L1, CEP68, CEP70, CEP72, CEP76, CEP78, CEP83, CEP85, CEP85L, CEP89, CEP95, CEP97, CEPT1, CERCAM, CERK, CERS2,
CERS4, CERS5, CERS6, CES2, CES3, CETN3, CFAP107, CFAP20, CFAP210, CFAP221, CFAP251, CFAP298, CFAP298-TCP10L, CFAP300, CFAP410, CFAP44, CFAP52, CFAP54, CFAP57, CFAP58, CFAP61, CFAP68, CFAP69, CFAP73, CFAP77,
CFAP90, CFAP92, CFAP96, CFAP97D1, CFAP99, CFB, CFDP1, CFHR5, CFI, CFL1, CFL2, CFLAR, CFTR, CGB1, CGB2, CGB7, CGGBP1, CGN, CGNL1, CGRRF1, CHAD, CHAF1A, CHAF1B, CHAMP1, CHCHD1,
CHCHD10, CHCHD2, CHCHD3, CHCHD4, CHCHD5, CHCHD6, CHCT1, CHD1, CHD1L, CHD2, CHD3, CHD6, CHD8, CHD9, CHDH, CHERP, CHFR, CHI3L1, CHI3L2, CHIC2, CHID1, CHIT1, CHKA, CHL1, CHLSN,
CHMP1B, CHMP3, CHMP4A, CHMP4B, CHMP6, CHN1, CHN2, CHP1, CHPF, CHPF2, CHPT1, CHRAC1, CHRDL2, CHRM1, CHRM4, CHRM5, CHRNA3, CHRNA5, CHRNB1, CHST10, CHST12, CHST14, CHST15, CHSY1, CHTOP,
CHUK, CIAO1, CIAO2A, CIAO2B, CIAO3, CIAPIN1, CIART, CIB1, CIB2, CIBAR1, CIC, CIDEB, CIDEC, CILK1, CILP, CIMAP1D, CIMAP3, CIMIP5, CIMIP7, CIP2A, CIPC, CIRBP, CIRSR, CISD1, CISD2,
CISD3, CISH, CIT, CITED1, CITED2, CITED4, CIZ1, CKAP2, CKAP2L, CKAP5, CKLF, CKLF-CMTM1, CKS1B, CKS2, CLASP1, CLASP2, CLASRP, CLBA1, CLCC1, CLCF1, CLCN2, CLCN4, CLCN6, CLDN1, CLDN11,
CLDN14, CLDN15, CLDN16, CLDN2, CLDN22, CLDN6, CLDN7, CLDND1, CLEC16A, CLEC4D, CLEC6A, CLHC1, CLIC1, CLIC4, CLINT1, CLIP1, CLIP2, CLIP3, CLIP4, CLK1, CLK2, CLK3, CLK4, CLLU1, CLMB,
CLMP, CLN3, CLN5, CLN6, CLNS1A, CLP1, CLPB, CLPP, CLPS, CLPSL2, CLPTM1, CLPTM1L, CLPX, CLSPN, CLSTN1, CLSTN2, CLSTN3, CLTA, CLTB, CLTC, CLTCL1, CLUL1, CLYBL, CMAS, CMBL,
CMC1, CMC2, CMPK1, CMPK2, CMSS1, CMTM3, CMTM6, CMTM8, CMTR1, CMYA5, CNBD2, CNBP, CNEP1R1, CNIH1, CNIH4, CNKSR3, CNN1, CNN2, CNN3, CNNM2, CNNM3, CNNM4, CNOT1, CNOT10, CNOT11,
CNOT12, CNOT2, CNOT4, CNOT6, CNOT6L, CNOT8, CNOT9, CNP, CNPPD1, CNPY2, CNPY4, CNST, CNTD1, CNTFR, CNTNAP1, CNTNAP2, CNTRL, COA1, COA3, COA4, COA5, COA6, COA7, COA8, COASY,
COBL, COCH, COG1, COG2, COG3, COG4, COG7, COG8, COIL, COL16A1, COL17A1, COL19A1, COL1A1, COL23A1, COL27A1, COL2A1, COL6A5, COL8A2, COL9A1, COL9A2, COLEC11, COLGALT1, COLGALT2, COMMD1, COMMD2,
COMMD3, COMMD3-BMI1, COMMD4, COMMD5, COMMD6, COMMD7, COMMD9, COMT, COMTD1, COP1, COPA, COPB2, COPE, COPG1, COPS2, COPS3, COPS4, COPS5, COPS6, COPS7A, COPS7B, COPS8, COPZ1, COQ10A, COQ10B,
COQ2, COQ3, COQ4, COQ5, COQ6, COQ7, COQ8B, COQ9, CORO1B, CORO1C, CORO7, CORO7-PAM16, COX10, COX11, COX14, COX15, COX16, COX18, COX19, COX20, COX4I1, COX4I2, COX5A, COX5B, COX6A1,
COX6A2, COX6B1, COX7A1, COX7A2L, COX7C, COX8A, COXFA4, COXFA4L3, CP, CPA3, CPAMD8, CPAP, CPB2, CPD, CPE, CPEB2, CPEB3, CPEB4, CPED1, CPLANE1, CPLANE2, CPM, CPN1, CPNE1, CPNE2,
CPNE3, CPNE7, CPNE8, CPNE9, CPOX, CPPED1, CPQ, CPS1, CPSF1, CPSF2, CPSF3, CPSF4, CPSF6, CPSF7, CPT1A, CPT1B, CPT1C, CPT2, CR1L, CRACD, CRAMP1, CRAT, CRB1, CRB2, CRBN,
CRCP, CREB1, CREB3, CREB3L2, CREB3L3, CREB3L4, CREB5, CREBBP, CREBL2, CREBRF, CRELD1, CRELD2, CREM, CRHBP, CRIP1, CRIPAK, CRIPTO, CRISPLD2, CRK, CRKL, CRLF3, CRLS1, CROCC, CRPPA, CRTAM,
CRTAP, CRTC1, CRTC2, CRTC3, CRX, CRY1, CRY2, CRYAB, CRYBG1, CRYGC, CRYGS, CRYZ, CRYZL1, CS, CSDE1, CSE1L, CSF2RA, CSF3, CSF3R, CSGALNACT1, CSGALNACT2, CSK, CSKMT, CSMD1, CSNK1A1,
CSNK1A1L, CSNK1D, CSNK1G1, CSNK1G2, CSNK1G3, CSNK2A1, CSNK2B, CSPP1, CSRNP1, CSRNP2, CSRNP3, CSRP1, CST6, CSTB, CSTF1, CSTL1, CSTPP1, CT45A10, CTBP2, CTC1, CTCF, CTCFL, CTDNEP1, CTDP1, CTDSP1,
CTDSP2, CTDSPL, CTDSPL2, CTF1, CTH, CTIF, CTNNA1, CTNNB1, CTNNBIP1, CTNNBL1, CTNND1, CTNS, CTPS1, CTPS2, CTRB1, CTRC, CTSA, CTSB, CTSC, CTSH, CTSS, CTSV, CTTN, CTTNBP2, CTTNBP2NL,
CTU1, CTU2, CTXND1, CUEDC1, CUEDC2, CUL1, CUL2, CUL3, CUL4B, CUL5, CUL7, CUL9, CUTA, CUX1, CUX2, CWC15, CWC25, CWC27, CWF19L1, CX3CL1, CXCL12, CXCL17, CXCR4, CXCR5, CXCR6,
CXorf58, CXorf66, CXXC5, CYB561A3, CYB561D1, CYB5A, CYB5B, CYB5D1, CYB5D2, CYB5R1, CYB5R3, CYB5R4, CYB5R5, CYBC1, CYCS, CYFIP2, CYGB, CYP11A1, CYP17A1, CYP20A1, CYP24A1, CYP26A1, CYP27A1, CYP2B6, CYP2D6,
CYP2E1, CYP2F1, CYP2R1, CYP39A1, CYP3A43, CYP46A1, CYP4V2, CYP4Z1, CYP7A1, CYREN, CYRIB, CYSRT1, CYSTM1, CYTH1, CYTH2, CZIB, D2HGDH, DAAM1, DAAM2, DAB1, DAB2, DACH1, DACH2, DACT2, DACT3,
DAD1, DAGLB, DAND5, DAO, DAP3, DAPK3, DARS2, DAXX, DAZAP1, DAZAP2, DBF4, DBF4B, DBI, DBNDD1, DBNDD2, DBNL, DBP, DBR1, DBX2, DCAF1, DCAF10, DCAF11, DCAF16, DCAF17, DCAF5,
DCAF6, DCAF7, DCAF8, DCAKD, DCBLD2, DCDC2, DCHS2, DCLK1, DCLRE1A, DCLRE1B, DCLRE1C, DCN, DCP1A, DCP1B, DCP2, DCPH1, DCPS, DCST2, DCTD, DCTN1, DCTN5, DCTN6, DCTPP1, DCUN1D2, DCUN1D3,
DCUN1D5, DDA1, DDB1, DDB2, DDHD1, DDHD2, DDI2, DDIT3, DDIT4, DDO, DDOST, DDR2, DDRGK1, DDX1, DDX10, DDX17, DDX18, DDX19A, DDX19B, DDX21, DDX23, DDX24, DDX25, DDX27, DDX28,
DDX31, DDX39B, DDX3X, DDX4, DDX42, DDX43, DDX46, DDX47, DDX49, DDX5, DDX50, DDX51, DDX52, DDX54, DDX55, DDX56, DDX59, DDX6, DDX60, DEAF1, DECR1, DECR2, DEDD, DEDD2, DEF6,
DEF8, DEFB133, DEFB136, DEK, DELEC1, DEMA1, DENND10, DENND1A, DENND1B, DENND1C, DENND2A, DENND2B, DENND2C, DENND3, DENND4A, DENND4B, DENND4C, DENND5A, DENND5B, DENND6B, DENR, DEPDC5, DEPDC7, DEPP1, DERL1,
DERL2, DESI1, DESI2, DET1, DEXI, DFFA, DFFB, DGAT1, DGAT2, DGAT2L6, DGCR2, DGCR6L, DGCR8, DGKA, DGKD, DGKE, DGKI, DGKQ, DGKZ, DGLUCY, DHCR24, DHCR7, DHDDS, DHODH, DHPS,
DHRS1, DHRS11, DHRS13, DHRS3, DHRS4L2, DHRS9, DHRSX, DHTKD1, DHX16, DHX29, DHX30, DHX32, DHX33, DHX34, DHX35, DHX36, DHX37, DHX40, DHX57, DHX58, DHX8, DHX9, DIABLO, DIAPH1, DIAPH3,
DICER1, DIDO1, DIMT1, DIO2, DIP2A, DIP2B, DIP2C, DIPK1A, DIPK1B, DIS3, DIS3L, DISC1, DISP3, DIXDC1, DKC1, DKFZp434P228, DKKL1, DLD, DLEU1, DLG1, DLG2, DLG3, DLG5, DLGAP1, DLGAP2,
DLGAP4, DLGAP5, DLK2, DLL1, DLL4, DLST, DLX1, DLX2, DLX4, DLX6, DMAC2L, DMAP1, DMBX1, DMD, DMGDH, DMKN, DMPK, DMRTB1, DMRTC2, DMTF1, DMWD, DMXL1, DMXL2, DNA2, DNAAF1,
DNAAF10, DNAAF11, DNAAF19, DNAAF2, DNAAF3, DNAAF5, DNAAF8, DNAAF9, DNAH10, DNAH11, DNAH12, DNAH14, DNAH3, DNAH7, DNAI2, DNAI4, DNAI7, DNAJA1, DNAJA2, DNAJA3, DNAJA4, DNAJB1, DNAJB11, DNAJB12, DNAJB14,
DNAJB2, DNAJB4, DNAJB6, DNAJB9, DNAJC10, DNAJC11, DNAJC12, DNAJC16, DNAJC17, DNAJC18, DNAJC19, DNAJC2, DNAJC21, DNAJC24, DNAJC25, DNAJC25-GNG10, DNAJC27, DNAJC28, DNAJC30, DNAJC4, DNAJC5, DNAJC5G, DNAJC6, DNAJC7, DNASE1,
DNASE1L1, DNASE1L3, DNASE2, DNLZ, DNM1, DNM1L, DNM2, DNMBP, DNMT1, DNMT3A, DNMT3L, DNPH1, DNTTIP1, DNTTIP2, DOC2A, DOCK11, DOCK2, DOCK4, DOCK5, DOCK6, DOCK7, DOCK8-AS1, DOHH, DOK1, DOK2,
DOLK, DOLPP1, DONSON, DOP1A, DOP1B, DORIP1, DOT1L, DPAGT1, DPCD, DPF1, DPF2, DPF3, DPH1, DPH3, DPH6, DPH7, DPM1, DPM2, DPM3, DPP3, DPP4, DPP8, DPP9, DPPA3, DPPA4,
DPY19L3, DPY19L4, DPY30, DPYSL2, DPYSL3, DPYSL5, DQX1, DR1, DRAM1, DRAM2, DRAP1, DRC1, DRC10, DRC12, DRC7, DRC8, DRC9, DRD3, DRG1, DRG2, DROSHA, DSCAML1, DSCR4, DSCR8, DSE,
DSN1, DSP, DST, DSTN, DSTYK, DTD1, DTHD1, DTL, DTNA, DTNB, DTNBP1, DTWD1, DTWD2, DTX2, DTX3, DUS1L, DUS2, DUS3L, DUS4L, DUSP1, DUSP10, DUSP11, DUSP13B, DUSP16, DUSP21,
DUSP23, DUSP3, DUSP6, DUSP8, DVL2, DVL3, DXO, DYDC2, DYM, DYNC1H1, DYNC1I2, DYNC1LI1, DYNC1LI2, DYNC2I1, DYNC2I2, DYNLL1, DYNLRB1, DYNLT1, DYNLT2, DYNLT2B, DYRK1A, DYRK2, DYRK3, DYRK4, DYSF,
DYTN, DZANK1, DZIP1L, DZIP3, E2F2, E2F3, E2F4, E2F6, E2F7, E2F8, E4F1, EAPP, EARS2, EBF1, EBF2, EBI3, EBP, ECD, ECE1, ECE2, ECH1, ECHDC1, ECHDC2, ECI1, ECM1,
ECM2, ECSIT, ECT2, EDA, EDAR, EDARADD, EDC4, EDEM1, EDEM2, EDF1, EDN1, EDRF1, EEA1, EEF1A1, EEF1AKMT2, EEF1AKMT4, EEF1AKMT4-ECE2, EEF1B2, EEF1G, EEF2, EEF2K, EEFSEC, EEIG2, EEPD1, EFCAB11,
EFCAB14, EFCAB5, EFCAB7, EFCAB8, EFCAB9, EFEMP1, EFHB, EFHC1, EFHD1, EFL1, EFNA1, EFNA4, EFNA5, EFNB2, EFR3B, EFTUD2, EGFL6, EGFL8, EGLN2, EGLN3, EGR1, EGR2, EGR3, EHBP1, EHBP1L1,
EHD2, EHD4, EHF, EHHADH, EHMT1, EHMT2, EI24, EID2B, EID3, EIF1, EIF1AD, EIF1AY, EIF1B, EIF2A, EIF2AK1, EIF2AK3, EIF2AK4, EIF2B1, EIF2B2, EIF2B3, EIF2B4, EIF2B5, EIF2D, EIF2S1, EIF2S2,
EIF2S3, EIF3A, EIF3B, EIF3D, EIF3E, EIF3F, EIF3G, EIF3H, EIF3J, EIF3K, EIF3L, EIF3M, EIF4A2, EIF4A3, EIF4B, EIF4E, EIF4EBP1, EIF4EBP3, EIF4ENIF1, EIF4G1, EIF4G2, EIF4G3, EIF4H, EIF5, EIF5B,
EIF6, EIPR1, ELAC1, ELAC2, ELANE, ELAPOR1, ELAVL1, ELAVL2, ELAVL3, ELF1, ELF2, ELF3, ELK3, ELK4, ELL, ELL3, ELMO1, ELMO2, ELMOD3, ELOA2, ELOC, ELOF1, ELOVL1, ELOVL2, ELOVL3,
ELOVL5, ELOVL6, ELP1, ELP2, ELP3, ELP4, ELP5, ELP6, EMC1, EMC2, EMC3, EMC4, EMC6, EMC7, EMC8, EMC9, EMCN, EMD, EME1, EME2, EMG1, EML2, EML4, EML5, EMP1,
EMP3, EMSY, EMX2, EN1, ENAH, ENC1, ENDOG, ENDOV, ENG, ENGASE, ENKD1, ENKUR, ENO1, ENO2, ENOPH1, ENOSF1, ENOX2, ENPP1, ENPP2, ENPP3, ENSA, ENTPD5, ENTPD6, ENTPD7, ENTPD8,
ENTREP1, ENTREP3, ENY2, EOGT, EOMES, EP300, EP400, EP400P1, EPAS1, EPB41, EPB41L1, EPB41L2, EPB41L3, EPB41L4A, EPB41L4B, EPB41L5, EPB42, EPC1, EPCAM, EPG5, EPHA4, EPHA7, EPHB2, EPHB4, EPHX1,
EPHX2, EPHX3, EPM2A, EPM2AIP1, EPN1, EPN2, EPN3, EPO, EPOP, EPOR, EPPK1, EPRS1, EPS15, EPS15L1, EPS8L2, ERAP1, ERBB2, ERBB3, ERBIN, ERC1, ERC2, ERCC1, ERCC2, ERCC3, ERCC4,
ERCC5, ERCC6L, EREG, ERF, ERG, ERG28, ERGIC1, ERGIC3, ERI1, ERI2, ERICH1, ERICH6, ERLEC1, ERLIN2, ERMARD, ERMP1, ERN1, ERN2, ERO1A, ERO1B, ERP29, ERP44, ERRFI1, ERVFRD-1, ERVK3-1,
ERVV-2, ESAM, ESCO1, ESCO2, ESF1, ESPL1, ESR1, ESR2, ESRP1, ESRRA, ESRRB, ESRRG, ESS2, ESYT1, ESYT2, ETAA1, ETF1, ETFA, ETFB, ETFBKMT, ETFDH, ETHE1, ETNK1, ETNPPL, ETS2,
ETV1, ETV2, ETV3L, ETV4, ETV5, ETV6, EVA1A, EVA1C, EVI2A, EVI5L, EVL, EVPL, EWSR1, EXD1, EXD2, EXD3, EXO1, EXOC2, EXOC3, EXOC3L1, EXOC3L2, EXOC3L4, EXOC4, EXOC5, EXOC6,
EXOC6B, EXOC7, EXOG, EXOSC1, EXOSC10, EXOSC3, EXOSC4, EXOSC5, EXOSC6, EXOSC8, EXOSC9, EXT2, EXTL1, EXTL2, EXTL3, EYA1, EYA3, EYA4, EYS, EZH1, EZH2, EZR, F11, F12, F2,
F2R, F2RL2, F2RL3, F5, F7, FA2H, FAABTP, FAAH, FAAH2, FAAP20, FAAP24, FABP1, FADD, FADS2, FAF1, FAH, FAHD1, FAHD2A, FAIM, FAIM2, FAM107B, FAM110A, FAM111A, FAM114A1, FAM114A2,
FAM117A, FAM117B, FAM120A2P, FAM131A, FAM133A, FAM133B, FAM135A, FAM13A, FAM13B, FAM149B1, FAM156A, FAM161A, FAM161B, FAM162A, FAM167A, FAM168A, FAM168B, FAM169A, FAM170A, FAM171A2, FAM174B, FAM174C, FAM177A1, FAM184A, FAM186A,
FAM187A, FAM187B, FAM193A, FAM193B, FAM194C, FAM204A, FAM20B, FAM216A, FAM220A, FAM222A, FAM222B, FAM227B, FAM228B, FAM234B, FAM32A, FAM3C, FAM47E, FAM53B, FAM53C, FAM76A, FAM76B, FAM78A, FAM81A, FAM81B, FAM89A,
FAM89B, FAM8A1, FAM91A1, FAN1, FANCA, FANCB, FANCC, FANCD2, FANCD2OS, FANCE, FANCG, FANCI, FANCM, FANK1, FAR2, FARP1, FARP2, FARS2, FARSA, FARSB, FASN, FASTK, FASTKD1, FASTKD2, FASTKD3,
FASTKD4, FASTKD5, FAT4, FAU, FAXDC2, FBF1, FBL, FBLIM1, FBLN1, FBN1, FBRS, FBXL12, FBXL13, FBXL17, FBXL18, FBXL19, FBXL2, FBXL20, FBXL3, FBXL4, FBXL5, FBXL8, FBXL9P, FBXO11, FBXO15,
FBXO16, FBXO17, FBXO2, FBXO22, FBXO27, FBXO28, FBXO30, FBXO31, FBXO33, FBXO34, FBXO36, FBXO38, FBXO4, FBXO40, FBXO41, FBXO42, FBXO44, FBXO45, FBXO46, FBXO48, FBXO5, FBXO6, FBXO7, FBXO9, FBXW10,
FBXW11, FBXW2, FBXW4, FBXW5, FBXW7, FBXW8, FBXW9, FCER1G, FCER2, FCF1, FCGR2A, FCGRT, FCHO1, FCHO2, FCHSD2, FCN3, FCRLA, FCRLB, FCSK, FDFT1, FDPS, FDX1, FDX2, FDXR, FEM1A,
FEM1B, FEN1, FER, FER1L5, FERMT2, FERMT3, FERRY3, FEZF1, FFAR2, FGD2, FGD3, FGD4, FGD5, FGD6, FGF1, FGF12, FGF14, FGF18, FGF21, FGF8, FGF9, FGFR1, FGFR1OP2, FGFR2, FGFR3,
FGGY, FGL1, FGR, FHAD1, FHIP1A, FHIP1B, FHIP2B, FHIT, FHL2, FHL3, FHOD1, FIBCD1, FIBP, FICD, FIG4, FIMP1, FIP1L1, FIRRM, FIS1, FITM1, FITM2, FKBP10, FKBP14, FKBP1B, FKBP2,
FKBP3, FKBP4, FKBP7, FKBP8, FKBP9, FKBPL, FKRP, FKSG49, FKSG54, FKSG59, FKSG62, FLCN, FLI1, FLII, FLNB, FLOT1, FLOT2, FLT3LG, FLT4, FLVCR1, FLYWCH1, FLYWCH2, FMC1, FMN2, FMNL2,
FMO3, FMO4, FMO5, FMR1, FMR1NB, FN1, FN3KRP, FNBP1, FNBP1L, FNBP4, FNDC3A, FNDC3B, FNDC4, FNDC5, FNDC7, FNDC8, FNIP1, FNTA, FNTB, FOCAD, FOLR1, FOS, FOSB, FOSL1, FOSL2,
FOXA1, FOXA2, FOXA3, FOXC1, FOXD1, FOXD2, FOXG1, FOXH1, FOXJ2, FOXJ3, FOXK2, FOXL1, FOXL2NB, FOXM1, FOXN2, FOXN3, FOXN4, FOXO3, FOXO6, FOXP1, FOXP2, FOXP4, FOXQ1, FOXRED1, FOXRED2,
FPGS, FPR1, FPR3, FRA10AC1, FREM3, FRG1, FRK, FRMD4A, FRMD4B, FRMD5, FRMD6, FRMD8, FRS2, FRS3, FRY, FRZB, FSAF1, FSBP, FSCN1, FSD1, FSD1L, FSD2, FSIP1, FSTL1, FSTL5,
FTCD, FTCDNL1, FTH1, FTL, FTO, FTSJ1, FUBP1, FUCA1, FUCA2, FUNDC2, FUOM, FURIN, FUS, FUT1, FUT2, FUT3, FUT4, FUT5, FUT6, FUT8, FUZ, FXN, FXR1, FXR2, FXYD3,
FXYD4, FXYD5, FXYD7, FYB1, FYB2, FYCO1, FYN, FYRD1, FYTTD1, FZD1, FZD2, FZD3, FZD4, FZD5, FZD9, FZR1, G0S2, G2E3, G3BP1, G3BP2, G6PC1, G6PC3, G6PD, GAA, GAB2,
GAB3, GABARAP, GABARAPL2, GABBR1, GABPA, GABPB1, GABPB2, GABRA3, GABRA6, GABRB2, GABRG3, GABRP, GAD1, GADD45B, GADD45G, GADD45GIP1, GAL3ST1, GAL3ST4, GALE, GALK1, GALK2, GALM, GALNS, GALNT11, GALNT16,
GALNT2, GALNT3, GALNT4, GALNT7, GALNTL5, GALT, GAMT, GAN, GANAB, GANC, GAPDH, GAPVD1, GAR1, GAREM1, GARIN1A, GARNL3, GARRE1, GARS1, GART, GAS1, GAS2L1, GAS2L3, GATA1, GATA3, GATA4,
GATAD1, GATAD2A, GATAD2B, GATB, GATC, GATD1, GATM, GBA1, GBF1, GBP1, GCAT, GCC2, GCDH, GCHFR, GCLC, GCLM, GCN1, GCNT2, GCNT3, GCSH, GDA, GDAP1, GDAP2, GDE1, GDF15,
GDF5, GDI2, GDPD1, GDPD3, GDPD5, GDPGP1, GEMIN2, GEMIN5, GEMIN6, GEMIN7, GEMIN8, GET1, GET3, GET4, GFAP, GFER, GFI1B, GFM1, GFOD2, GFPT1, GFPT2, GFRA1, GFRA2, GFY, GGA1,
GGACT, GGCT, GGCX, GGNBP2, GGPS1, GGT1, GGT5, GGT6, GGT7, GHDC, GHITM, GHR, GHRL, GHSR, GID4, GID8, GIGYF1, GIGYF2, GIMAP8, GIN1, GINM1, GINS1, GINS3, GINS4, GIPC1,
GIPC2, GIPC3, GIPR, GIT2, GJA1, GJB1, GJC1, GJC3, GK, GK5, GLB1, GLCE, GLDC, GLG1, GLI1, GLI2, GLI4, GLIPR1L1, GLIS1, GLIS2, GLIS3, GLMP, GLO1, GLOD4, GLOD5,
GLRX, GLRX5, GLS, GLS2, GLT1D1, GLT8D1, GLT8D2, GLTP, GLTPD2, GLUD1, GLYCTK, GLYR1, GM2A, GMCL1, GMDS, GMEB1, GMEB2, GMFB, GMIP, GMNC, GMNN, GMPR, GMPS, GNA11, GNA12,
GNA13, GNAI2, GNAI3, GNAL, GNAO1, GNAS, GNAT1, GNAT2, GNAZ, GNB1, GNB1L, GNB2, GNE, GNG10, GNG11, GNG4, GNG5, GNG7, GNG8, GNL1, GNL3, GNMT, GNPAT, GNPDA1, GNPDA2

Transcription factor: ZNF384 (zinc finger protein 384)
